GO term: regulation of chondrocyte differentiation
Species: Macaca mulatta
Database: Gene Ontology annotations
Description: Any process that modulates the frequency, rate or extent of chondrocyte differentiation.
Identifier: GO:0032330
Parent terms: is a regulation of cell differentiation; is a regulation of cartilage development
Regulates: regulates chondrocyte differentiation
Child terms with annotated genes: negative regulation of chondrocyte differentiation (14); positive regulation of chondrocyte differentiation (11); regulation of chondrocyte development (3)
Aspect: biological process
Evidence codes: IBA biological aspect of ancestor; IEA electronic annotation

Genes annotated directly (3):
- MDK (midkine): involved in, IEA
- PTHLH (parathyroid hormone like hormone): involved in, IBA
- SIX2 (SIX homeobox 2): involved in, IEA

Further genes annotated to more specific terms (23):
ADAMTS12 GDF5 NKX3-2 RFLNA SMAD3 SNAI2 SOX5 RFLNB GREM1 TGFBR1 GDF6 CHADL ADAMTS7 EFEMP1 PKDCC SOX9 LOXL2 PTPN11 ZBTB16 SMAD7 ZNF219 CCN4 SOX6
